V6R.p
Caenorhabditis elegans, Alliance of Genome Resources curated wild-type expression

post-embryonic cell of pedigree V6R.p

Identifier: WBbt:0007524
Parent terms: is a post-embryonic cell

Genes expressed here (2):
- pop-1 (Protein pop-1): (Nematoda Life Stage, immunohistochemistry) PMID:11171341
- mcm-4 (DNA replication licensing factor mcm-4): (Nematoda Life Stage, immunohistochemistry) PMID:21146520
